# 3-hydroxy-3-methylglutaryl-CoA synthase deficiency

Organism: Homo sapiens
Source: Orphanet rare diseases and associated genes

3-hydroxy-3-methylglutaryl-CoA synthase deficiency (HMG-CoA synthase deficiency) is a rare autosomal recessively inherited disorder of ketone body metabolism, reported in less than 20 patients to date, characterized clinically by episodes of decompensation (often associated with gastroenteritis or fasting) that present with vomiting, lethargy, hepatomegaly, non ketotic hypoglycemia and, in rare cases, coma. Patients are mostly asymptomatic between acute episodes. HMG-CoA synthase deficiency requires an early diagnosis in order to avoid hypoglycemic crises that can lead to permanent brain damage or death.

Associated genes (1):
- HMGCS2 (3-hydroxy-3-methylglutaryl-CoA synthase 2): disease-causing germline mutation(s) (loss of function), PMID:11479731 PMID:23751782

Identifier: ORPHA:35701
Parent terms: is a Disorder of fatty acid oxidation and ketogenesis
